Organism: Homo sapiens
Source: miEAA, miRTarBase mature

microRNAs (10):
hsa-miR-15a-5p, hsa-miR-193b-3p, hsa-miR-20a-5p, hsa-miR-222-3p, hsa-miR-30c-5p, hsa-miR-328-3p, hsa-miR-4426, hsa-miR-4647, hsa-miR-4662b, hsa-miR-744-5p

microRNA set: GDI2
